TOP6BL (Homo sapiens): relations recorded in curated interaction databases

TOP6BL interacts with BRCA2 (BioGRID) [PMID 27433848].